# DEVELOPMENTAL DELAY WITH VARIABLE NEUROLOGIC AND BRAIN ABNORMALITIES

Organism: Rattus norvegicus
Source: Rat Genome Database disease ontology annotations
Evidence codes: ISO sequence orthology

This disease is characterized most often by motor and speech delay apparent from early childhood. Most patients have delayed walking and variably impaired intellectual development.

Genes annotated directly (1):
- Lmbrd2 (LMBR1 domain containing 2): ISO from OMIM; ISO from ClinVar PMID:25741868

Identifier: DOID:9005399
Synonyms: DENBA; LMBRD2-RELATED CONDITION; LMBRD2-RELATED DISORDER
Parent terms: is a Neurodevelopmental Disorders
